increased squamous cell carcinoma incidence
Mus musculus (genes given as human orthologs), Harmonizome dataset MPO Gene-Phenotype Associations

higher than normal incidence of a carcinoma that arises from stratified squamous epithelium that occurs in sites where glandular or columnar epithelium is normally present, such as the skin, esophagus, lungs and cervix (Mammalian Phenotype Ontology, MP_0004207)

Link: http://www.informatics.jax.org/searches/Phat.cgi?id=MP:0004207
Set type: phenotype
Association: gene-phenotype associations from phenotyping studies of knockout mice
Measurement: association by various assays depending on phenotype

Genes (26):
TP53BP2, KRAS, MET, XPA, CHUK, POLD1, SSBP2, TP63, AURKA, TIAM1, POLH, SFN, PLK1, TRIM62, HIC1, CDKN2A, NKX2-8, TP53, RINT1, TUSC2, MLH1, DDB2, ATP2C1, CDKN1A, ATP2A2,
MSH2
